Organism: Mus musculus
Source: MSigDB 2026.2.Mm, Mammalian Phenotype Ontology

Members (5):
- Ccdc88c (coiled-coil domain containing 88C)
- Cetn2 (centrin 2)
- Dnaaf2 (dynein, axonemal assembly factor 2)
- Jhy (junctional cadherin complex regulator)
- Pdcd6ip (programmed cell death 6 interacting protein)

Set: MP_ABNORMAL_BRAIN_EPENDYMA_MOTILE_CILIUM_LOCATION_OR_ORIENTATION
brain ependyma motile cilia are displaced from the normal position and/or do not orient in a typical pattern
Exact source: MP:0030963
